plastid to vacuole vesicle-mediated transport
Arabidopsis thaliana, Gene Ontology annotations

The vesicle-mediated and directed movement of substances from plastid to vacuole.

Identifier: GO:1904962
Parent terms: is a vacuolar transport; is a vesicle-mediated transport; is a cytosolic transport
Aspect: biological process
Evidence codes: IDA direct assay

Genes annotated directly (1):
- ATI1 (mesoderm induction early response protein): acts upstream of or within, IDA PMID:25281689
